# Guggulsterones Z

Organism: Homo sapiens
Source: DSigDB
Evidence: PubChem bioassay activity

Targets (4):
- AR (androgen receptor): Potency 9.5788 uM; Ratio Potency (uM) 10.3429 uM; AR Potency (uM) 11.2847 uM; Potency 44.6684 uM
- ESR1 (estrogen receptor 1): Potency 39.8107 uM
- NFE2L2 (NFE2 like bZIP transcription factor 2): Ratio Potency (uM) 1.75451 uM; Potency 2.9849 uM
- NR3C1 (nuclear receptor subfamily 3 group C member 1): Potency 8.5371 uM
